Organism: Danio rerio
Source: ZFIN single-gene phenotypes, by affected structure or process
Aspect: zebrafish anatomy

Genes whose perturbation gives this phenotype (83):
- lepr (leptin receptor): (decreased thickness) WT + MO1-lepr ZDB-PUB-120802-10
- ahctf1 (AT-hook containing transcription factor 1): (decreased diameter) ahctf1<ti262c/ti262c> ZDB-PUB-081105-5
- slit2 (slit homolog 2 (Drosophila)): (increased thickness) slit2<ipm1/ipm1> ZDB-PUB-210519-6; (axon guidance disrupted) cu1Tg + MO1-slit2 ZDB-PUB-210519-6; (axon guidance disrupted) WT + MO1-slit2 ZDB-PUB-210519-6; 2 more
- eif2b5 (eukaryotic translation initiation factor 2B subunit epsilon): (myelin sheath decreased thickness) eif2b5<zc103/zc103> ZDB-PUB-201212-20; (axon decreased diameter) eif2b5<zc103/zc103> ZDB-PUB-201212-20
- pals1a (protein associated with LIN7 1, MAGUK p55 family member a): (defasciculated) pals1a<hi2226Tg/hi2226Tg> (AB/TU) ZDB-PUB-100910-14
- surf1 (SURF1 cytochrome c oxidase assembly factor): (decreased size) surf1<cri2/cri2> ZDB-PUB-230822-51; (decreased size) surf1<cri1/cri1> ZDB-PUB-230822-51
- tpp1 (tripeptidyl peptidase I): (axon deformed) tpp1<sa11/sa11> ZDB-PUB-130423-4
- nox5 (NADPH oxidase, EF-hand calcium binding domain 5): (decreased thickness) rw021Tg + CRISPR1-nox5 + CRISPR2-nox5 ZDB-PUB-180530-1
- kif11 (kinesin family member 11): (defasciculated) kif11<hi3112aTg/hi3112aTg> (AB/TU) ZDB-PUB-100910-14; (decreased size) kif11<hi3112aTg/hi3112aTg> (AB/TU) ZDB-PUB-100910-14; (absent) kif11<hi3112aTg/hi3112aTg> (AB/TU) ZDB-PUB-100910-14
- six6a (SIX homeobox 6a): (decreased volume) WT + MO1-six6a ZDB-PUB-140531-5
- irx1a (iroquois homeobox 1a): (malformed) WT + MO3-irx1a ZDB-PUB-060210-6; (malformed) WT + MO2-irx1a ZDB-PUB-060210-6
- cdk5 (cyclin dependent kinase 5): (aplastic) AB + MO1-cdk5 ZDB-PUB-080902-21
- boj: (decreased thickness) boj<s307/s307> ZDB-PUB-051207-7
- six6b (SIX homeobox 6b): (decreased thickness) WT + MO2-six6b ZDB-PUB-131119-56; (decreased thickness) WT + MO2-six6b ZDB-PUB-170112-6
- cdh2 (cadherin 2, type 1, N-cadherin (neuronal)): (defasciculated) WT + MO1-cdh2 + MO2-cdh2 ZDB-PUB-031204-5; (defasciculated) cdh2<hi3644Tg/hi3644Tg> (AB/TU) ZDB-PUB-100910-14; (decreased thickness) cdh2<hi3644Tg/hi3644Tg> (AB/TU) ZDB-PUB-100910-14; 1 more
- adamts10 (ADAM metallopeptidase with thrombospondin type 1 motif, 10): (decreased amount) rw0110bTg + MO1-adamts10 ZDB-PUB-220924-32
- pcdh17 (protocadherin 17): (decreased thickness) WT + MO1-pcdh17 ZDB-PUB-120830-38; (decreased thickness) WT + MO2-pcdh17 ZDB-PUB-120830-38
- lepa (leptin a): (decreased thickness) WT + MO2-lepa ZDB-PUB-120802-10
- cln3 (CLN3 lysosomal/endosomal transmembrane protein, battenin): (decreased width) TL + MO1-cln3 ZDB-PUB-160622-4
- mob4 (MOB family member 4, phocein): (axon extension decreased process quality) mob4<pc43/pc43>; rw021Tg ZDB-PUB-220624-17
- apc (APC regulator of WNT signaling pathway): (malformed) apc<zf134/zf134> ZDB-PUB-090319-17
- utp11 (UTP11 small subunit processome component): (decreased size) utp11<hi2937Tg/hi2937Tg> (AB/TU) ZDB-PUB-100910-14; (absent) utp11<hi2937Tg/hi2937Tg> (AB/TU) ZDB-PUB-100910-14
- cyfip2 (cytoplasmic FMR1 interacting protein 2): (composition) cyfip2<tr230b/tr230b> ZDB-PUB-970210-36
- ptpra (protein tyrosine phosphatase receptor type A): (defasciculated) WT + MO2-ptpra ZDB-PUB-020219-14
- pes1 (pescadillo ribosomal biogenesis factor 1): (defasciculated) pes<hi2Tg/hi2Tg> (AB/TU) ZDB-PUB-100910-14; (decreased thickness) pes<hi2Tg/hi2Tg> (AB/TU) ZDB-PUB-100910-14; (decreased size) pes<hi2Tg/hi2Tg> (AB/TU) ZDB-PUB-100910-14
- npc2.1 (NPC intracellular cholesterol transporter 2, tandem duplicate 1): (vacuolated) npc2.1<waw302/waw302> (TL) ZDB-PUB-210515-9
- elf3 (E74 like ETS transcription factor 3): (structure) AB + MO1-elf3 ZDB-PUB-221118-3; (decreased size) AB + MO1-elf3 ZDB-PUB-221118-3; (decreased size) AB + MO2-elf3 ZDB-PUB-221118-3; 1 more
- rtn4a (reticulon 4a): (has fewer parts of type retinal ganglion cell axon) s356tTg + MO9-rtn4a ZDB-PUB-140513-98; (has fewer parts of type retinal ganglion cell axon) WT + MO9-rtn4a ZDB-PUB-140513-98
- dmbx1a (diencephalon/mesencephalon homeobox 1a): (defasciculated) zc7Tg + MO1-dmbx1a ZDB-PUB-101004-35
- abhd11 (abhydrolase domain containing 11): (absent) abhd11<hi3305Tg/hi3305Tg> (AB/TU) ZDB-PUB-100910-14; (decreased thickness) abhd11<hi3305Tg/hi3305Tg> (AB/TU) ZDB-PUB-100910-14; (defasciculated) abhd11<hi3305Tg/hi3305Tg> (AB/TU) ZDB-PUB-100910-14
- opa1 (OPA1 mitochondrial dynamin like GTPase): (mitochondrion circular) opa1<ucd16/ucd16> ZDB-PUB-250410-7; (mitochondrial crista decreased amount) opa1<ucd16/ucd16> ZDB-PUB-250410-7; (mitochondrion decreased length) opa1<ucd16/ucd16> ZDB-PUB-250410-7; 1 more
- atxn7 (ataxin 7): (axonal fasciculation disrupted) cu2Tg; jh1Tg; q20Tg + MO1-atxn7 ZDB-PUB-181118-11; (axon guidance disrupted) cu2Tg; jh1Tg; q20Tg + MO1-atxn7 ZDB-PUB-181118-11; (misrouted) cu2Tg; jh1Tg; q20Tg + MO1-atxn7 ZDB-PUB-181118-11
- cdk5r2a (cyclin dependent kinase 5, regulatory subunit 2a (p39)): (decreased size) AB + MO1-cdk5r2a ZDB-PUB-080902-21
- pax2a (paired box 2a): (malformed) pax2a<tu29a/tu29a> ZDB-PUB-970812-9; (neuron projection physical object quality) pax2a<uy221Tg/uy221Tg> ZDB-PUB-161013-9
- kif5aa (kinesin family member 5A, a): (anterograde axonal transport of mitochondrion decreased occurrence) kif5aa<ic3024/ic3024> ZDB-PUB-150616-2; (axonogenesis involved in innervation delayed) kif5aa<ic3024/ic3024>; s318tTg ZDB-PUB-150616-2; (collateral sprouting decreased occurrence) kif5aa<ic3024/ic3024>; s318tTg ZDB-PUB-150616-2; 9 more
- rb1 (retinoblastoma 1): (hypoplastic) rb1<te226a/te226a>; rw021Tg/+ ZDB-PUB-121206-46
- mmachc (metabolism of cobalamin associated C): (decreased thickness) mmachc<hg12/hg12> (EKW) ZDB-PUB-200403-116
- smarca4a (SWI/SNF related BAF chromatin remodeling complex subunit ATPase 4a): (aplastic) smarca4a<a50/a50> (AB) ZDB-PUB-080902-21
- gdf6a (growth differentiation factor 6a): (hypoplastic) AB + MO1-gdf6a + MO4-tp53 ZDB-PUB-091113-6
- sacs (sacsin molecular chaperone): (increased thickness) sacs<irc1/irc1> ZDB-PUB-250109-210
- polr1f (RNA polymerase I subunit F): (absent) polr1f<hi2573aTg/hi2573aTg> (AB/TU) ZDB-PUB-100910-14; (decreased size) polr1f<hi2573aTg/hi2573aTg> (AB/TU) ZDB-PUB-100910-14
- cdh11 (cadherin 11, type 2, OB-cadherin (osteoblast)): (decreased thickness) WT + MO2-cdh11 ZDB-PUB-120117-23; (decreased thickness) WT + MO1-cdh11 ZDB-PUB-120117-23; (physical object quality) WT + MO3-cdh11 ZDB-PUB-120117-23; 3 more
- snf8 (SNF8 subunit of ESCRT-II): (morphology) NHGRI-1 + MO1-snf8 + MO4-tp53 ZDB-PUB-240301-10
- rrm2 (ribonucleotide reductase M2 polypeptide): (shape) rrm2<hi1706Tg/hi1706Tg> (AB/TU) ZDB-PUB-100910-14
- slbp (stem-loop histone mRNA binding protein): (decreased size) slbp<ty77e/ty77e> ZDB-PUB-190130-16; (absent) slbp<ty77e/ty77e> ZDB-PUB-190130-16
- csnk1a1 (casein kinase 1, alpha 1): (defasciculated) csnk1a1<hi2069Tg/hi2069Tg> (AB/TU) ZDB-PUB-100910-14
- mak16 (MAK16 homolog (S. cerevisiae)): (absent) mak16<hi1055aTg/hi1055aTg> (AB/TU) ZDB-PUB-100910-14; (decreased size) mak16<hi1055aTg/hi1055aTg> (AB/TU) ZDB-PUB-100910-14; (defasciculated) mak16<hi1055aTg/hi1055aTg> (AB/TU) ZDB-PUB-100910-14
- atoh7 (atonal bHLH transcription factor 7): (absent) atoh7<th241/th241> ZDB-PUB-241121-9
- sf3b4 (splicing factor 3b, subunit 4): (decreased thickness) sf3b4<hi1159Tg/hi1159Tg> ZDB-PUB-230602-36
- alcama (activated leukocyte cell adhesion molecule a): (aplastic) s356tTg + MO1-alcama + MO1-tp53 ZDB-PUB-090106-20; (decreased thickness) s356tTg + MO1-alcama + MO1-tp53 ZDB-PUB-090106-20; (aplastic) WT + MO1-alcama + MO1-tp53 ZDB-PUB-090106-20; 1 more
- aldh7a1 (aldehyde dehydrogenase 7 family, member A1): (hypoplastic) AB/TL + MO2-aldh7a1 ZDB-PUB-140710-9
- cdh4 (cadherin 4, type 1, R-cadherin (retinal)): (decreased thickness) WT + MO1-cdh4 ZDB-PUB-050603-2; (decreased thickness) WT + MO2-cdh4 ZDB-PUB-050603-2; (fasciculation) WT + MO1-cdh4 ZDB-PUB-050603-2; 5 more
- smo (smoothened, frizzled class receptor): (commissural neuron axon guidance disrupted) smo<hi229Tg/hi229Tg> (AB/TU) ZDB-PUB-100910-14
- ssbp1 (single-stranded DNA binding protein 1): (decreased size) WT + MO3-ssbp1 ZDB-PUB-190925-15; (decreased thickness) WT + MO2-ssbp1 ZDB-PUB-190713-5
- wnt5b (wingless-type MMTV integration site family, member 5b): (decreased size) wnt5b<hi1780bTg/hi1780bTg> (AB/TU) ZDB-PUB-100910-14; (defasciculated) wnt5b<hi1780bTg/hi1780bTg> (AB/TU) ZDB-PUB-100910-14; (commissural neuron axon guidance disrupted) wnt5b<hi1780bTg/hi1780bTg> (AB/TU) ZDB-PUB-100910-14; 1 more
- esco2 (establishment of sister chromatid cohesion N-acetyltransferase 2): (decreased size) esco2<hi2865Tg/hi2865Tg> (AB/TU) ZDB-PUB-100910-14; (decreased thickness) esco2<hi2865Tg/hi2865Tg> (AB/TU) ZDB-PUB-100910-14
- bdnf (brain derived neurotrophic factor): (aplastic) AB + MO1-bdnf ZDB-PUB-090217-4
- lama1 (laminin subunit alpha 1): (morphology) lama1<tp82/tp82> ZDB-PUB-070614-12
- cybb (cytochrome b-245 beta chain): (decreased thickness) rw021Tg + CRISPR1-cybb + CRISPR2-cybb ZDB-PUB-180530-1
- gnl3 (G protein nucleolar 3): (decreased thickness) gnl3<hi299Tg/hi299Tg> (AB/TU) ZDB-PUB-100910-14; (decreased size) gnl3<hi299Tg/hi299Tg> (AB/TU) ZDB-PUB-100910-14
- pou5f3 (POU domain, class 5, transcription factor 3): (defasciculated) pou5f3<hi349Tg/hi349Tg> (AB/TU) ZDB-PUB-100910-14; (decreased thickness) pou5f3<hi349Tg/hi349Tg> (AB/TU) ZDB-PUB-100910-14; (absent) pou5f3<hi349Tg/hi349Tg> (AB/TU) ZDB-PUB-100910-14
- lamc1 (laminin subunit gamma 1): (morphology) lamc1<ti263a/ti263a> ZDB-PUB-070614-12
- islr2 (immunoglobulin superfamily containing leucine rich repeat 2): (misaligned towards optic tectum ipsilateral side) islr2<sa82/sa82> ZDB-PUB-151024-9; (axon extension involved in axon guidance delayed) islr2<sa82/sa82> ZDB-PUB-151024-9; (decreased diameter) islr2<sa82/sa82> ZDB-PUB-151024-9; 1 more
- ppp1r12a (protein phosphatase 1, regulatory subunit 12A): (defasciculated) ppp1r12a<hi2653Tg/hi2653Tg> (AB/TU) ZDB-PUB-100910-14; (decreased size) ppp1r12a<hi2653Tg/hi2653Tg> (AB/TU) ZDB-PUB-100910-14; (absent) ppp1r12a<hi2653Tg/hi2653Tg> (AB/TU) ZDB-PUB-100910-14; 1 more
- hnf1ba (HNF1 homeobox Ba): (commissural neuron axon guidance disrupted) hnf1ba<hi1843Tg/hi1843Tg> (AB/TU) ZDB-PUB-100910-14; (decreased size) hnf1ba<hi1843Tg/hi1843Tg> (AB/TU) ZDB-PUB-100910-14; (decreased thickness) hnf1ba<hi1843Tg/hi1843Tg> (AB/TU) ZDB-PUB-100910-14; 1 more
- copa (coat protein complex I subunit alpha): (defasciculated) copa<hi1872Tg/hi1872Tg> (AB/TU) ZDB-PUB-100910-14
- irx7 (iroquois homeobox 7): (decreased size) AB + MO1-irx7 ZDB-PUB-080902-21
- olfm1a (olfactomedin 1a): (decreased thickness) WT + MO1-olfm1a ZDB-PUB-120830-29; (axon arborization decreased occurrence) WT + MO1-olfm1a ZDB-PUB-120830-29; (axon extension decreased occurrence) WT + MO1-olfm1a ZDB-PUB-120830-29; 4 more
- agrn (agrin): (decreased size) WT + MO2-agrn ZDB-PUB-080311-10; (axon decreased amount) s356tTg + MO2-agrn ZDB-PUB-080311-10
- htt (huntingtin): (aplastic) AB + MO1-htt ZDB-PUB-090217-4
- sfpq (splicing factor proline/glutamine-rich): (commissural neuron axon guidance disrupted) sfpq<hi1779Tg/hi1779Tg> (AB/TU) ZDB-PUB-100910-14
- myo5b (myosin VB): (has fewer parts of type retinal ganglion cell axon) s1984tTg; s1992tTg + MO3-myo5b ZDB-PUB-130710-10; (decreased width) s1984tTg; s1992tTg + MO3-myo5b ZDB-PUB-130710-10
- fbxl4 (F-box and leucine rich repeat protein 4): (decreased size) fbxl4<sa12470/sa12470> ZDB-PUB-230822-51
- rtn4b (reticulon 4b): (immature) t10Tg + MO2-rtn4b ZDB-PUB-140513-98; (has fewer parts of type retinal ganglion cell axon) s356tTg + MO2-rtn4b ZDB-PUB-140513-98; (has fewer parts of type retinal ganglion cell axon) WT + MO2-rtn4b ZDB-PUB-140513-98
- vcp (valosin containing protein): (decreased width) WT + MO2-vcp ZDB-PUB-120503-23
- bysl (bystin like): (absent) bysl<hi3351Tg/hi3351Tg> (AB/TU) ZDB-PUB-100910-14; (decreased thickness) bysl<hi3351Tg/hi3351Tg> (AB/TU) ZDB-PUB-100910-14
- cdh6 (cadherin 6): (morphology) WT + MO1-cdh6 ZDB-PUB-080602-8; (morphology) WT + MO3-cdh6 ZDB-PUB-080602-8
- rab10 (RAB10, member RAS oncogene family): (decreased width) s1984tTg; s1992tTg + MO2-rab10 ZDB-PUB-130710-10; (has fewer parts of type retinal ganglion cell axon) s1984tTg; s1992tTg + MO2-rab10 ZDB-PUB-130710-10; (has fewer parts of type retinal ganglion cell axon) s1984tTg; s1992tTg + MO1-rab10 ZDB-PUB-130710-10; 1 more
- cdk5r1b (cyclin dependent kinase 5, regulatory subunit 1b (p35)): (decreased size) AB + MO1-cdk5r1b ZDB-PUB-080902-21
- boc (BOC cell adhesion associated, oncogene regulated): (misrouted) boc<ty54z/ty54z> ZDB-PUB-101201-47; (decreased length) boc<ty54z/ty54z> ZDB-PUB-101201-47; (misrouted) WT + MO1-boc ZDB-PUB-101201-47
- lamb1a (laminin subunit beta 1a): (defasciculated) lamb1a<hi1297Tg/hi1297Tg> (AB/TU) ZDB-PUB-100910-14; (decreased thickness) lamb1a<hi1297Tg/hi1297Tg> (AB/TU) ZDB-PUB-100910-14; (morphology) lamb1a<tg210/tg210> ZDB-PUB-070614-12; 1 more
- mmp14a (matrix metallopeptidase 14a (membrane-inserted)): (hypoplastic) WT + MO4-mmp14a + MO5-tp53 ZDB-PUB-130125-14; (decreased thickness) rw021Tg + MO4-mmp14a + MO5-tp53 ZDB-PUB-130125-14
- mib1 (MIB E3 ubiquitin protein ligase 1): (increased thickness) mib1<hi904Tg/hi904Tg> (AB/TU) ZDB-PUB-100910-14

Further genes annotated to more specific terms (1):
- lrp2a (low density lipoprotein receptor-related protein 2a)

Phenotype: cranial nerve II
Cranial nerve which is comprised of retinal ganglion cell axons running posterior medially towards the optic chiasm, at which the axons cross the midline and after which the structure is termed the optic tract.
Identifier: ZFA:0000435
Synonyms: CN-II; optic; optic nerve
Parent terms: is a anatomical entity; is a cranial nerve; part of diencephalic white matter
Child terms with annotated genes: optic nerve head (4)
